# TG(20:5(5Z,8Z,11Z,14Z,17Z)/20:0/22:6(4Z,7Z,10Z,13Z,16Z,19Z))

Organism: Homo sapiens
Source: Harmonizome dataset HMDB Metabolites of Enzymes
Set type: metabolite
Association: protein-metabolite associations by manual literature curation
Measurement: association by literature curation

Genes (34):
- APOA1 (apolipoprotein A1)
- APOA4 (apolipoprotein A4)
- APOA5 (apolipoprotein A5)
- APOB (apolipoprotein B)
- APOC3 (apolipoprotein C3)
- APOE (apolipoprotein E)
- CD36 (CD36 molecule (CD36 blood group))
- CEL (carboxyl ester lipase)
- CES1 (carboxylesterase 1)
- CETP (cholesteryl ester transfer protein)
- CPT1A (carnitine palmitoyltransferase 1A)
- CPT1B (carnitine palmitoyltransferase 1B)
- CPT2 (carnitine palmitoyltransferase 2)
- DGAT1 (diacylglycerol O-acyltransferase 1)
- DGAT2 (diacylglycerol O-acyltransferase 2)
- LIPA (lipase A, lysosomal acid type)
- LIPC (lipase C, hepatic type)
- LIPE (lipase E, hormone sensitive type)
- LIPF (lipase F, gastric type)
- LIPG (lipase G, endothelial type)
- LPL (lipoprotein lipase)
- MGLL (monoglyceride lipase)
- MOGAT1 (monoacylglycerol O-acyltransferase 1)
- MOGAT2 (monoacylglycerol O-acyltransferase 2)
- MOGAT3 (monoacylglycerol O-acyltransferase 3)
- MTTP (microsomal triglyceride transfer protein)
- P4HB (prolyl 4-hydroxylase subunit beta)
- PLB1 (phospholipase B1)
- PNLIP (pancreatic lipase)
- PNLIPRP1 (pancreatic lipase related protein 1)
- PNLIPRP2 (pancreatic lipase related protein 2 (gene/pseudogene))
- PNPLA3 (patatin like domain 3, 1-acylglycerol-3-phosphate O-acyltransferase)
- PNPLA4 (patatin like domain 4, phospholipase and triacylglycerol lipase)
- SLC27A1 (solute carrier family 27 member 1)

Link: http://www.hmdb.ca/metabolites/HMDB55703
